Gene set: Cellulitis
Species: Homo sapiens
Database: Enrichr library DisGeNET
Set type: genes associated with a disease
Resource: https://www.disgenet.org

Genes (15):
- AGGF1 (angiogenic factor with G-patch and FHA domains 1)
- BTK (Bruton tyrosine kinase)
- CAMP (cathelicidin antimicrobial peptide)
- COL1A1 (collagen type I alpha 1 chain)
- CYBA (cytochrome b-245 alpha chain)
- CYBB (cytochrome b-245 beta chain)
- DEFB4A (defensin beta 4A)
- GATA2 (GATA binding protein 2)
- GJB2 (gap junction protein beta 2)
- GJC2 (gap junction protein gamma 2)
- NCF1 (neutrophil cytosolic factor 1)
- NCF2 (neutrophil cytosolic factor 2)
- PIK3CD (phosphatidylinositol-4,5-bisphosphate 3-kinase catalytic subunit delta)
- PLCG2 (phospholipase C gamma 2)
- SLC35A1 (solute carrier family 35 member A1)
